# Revesz syndrome

Organism: Homo sapiens
Source: Orphanet rare diseases and associated genes

Revesz syndrome is a rare severe phenotypic variant of dyskeratosis congenita (DC) with an onset in early childhood, characterized by features of DC (e.g. skin hyper/hypopigmentation, nail dystrophy, oral leukoplakia, high risk of bone marrow failure (BMF) and cancer, developmental delay sparse and fine hair) in conjunction with bilateral exudative retinopathy, and intracranial calcifications.

Associated genes (1):
- TINF2 (TERF1 interacting nuclear factor 2): disease-causing germline mutation(s), PMID:18252230 PMID:21477109

Identifier: ORPHA:3088
Parent terms: is a Rare genetic disorder with progressive retinal vasculopathy as a major feature; is a Rare constitutional aplastic anemia; is a Inherited bone marrow failure disorder with immune defect
